mitochondrial DNA depletion syndrome 14B (cardioencephalomyopathic type)
Homo sapiens, GenCC gene-disease validity submissions

Identifier: MONDO:0014820

Genes (1):
- OPA1 (OPA1 mitochondrial dynamin like GTPase): strong (autosomal recessive, Ambry Genetics); limited (autosomal recessive, Labcorp Genetics (formerly Invitae)) PMID:26561570
